Set: Ritual Compulsion
Species: Homo sapiens
Database: Harmonizome dataset DisGeNET Gene-Phenotype Associations
Link: https://www.disgenet.org/browser/0/1/0/C0233622
Set type: phenotype
Association: gene-phenotype associations curated from genetic association studies
Measurement: genetic association by data aggregation from genome-wide association and other genetic association studies

Genes (8):
- WDHD1 (WD repeat and HMG-box DNA binding protein 1)
- TBPL1 (TATA-box binding protein like 1)
- ANKK1 (ankyrin repeat and kinase domain containing 1)
- MAOA (monoamine oxidase A)
- TYRP1 (tyrosinase related protein 1)
- AVPR1A (arginine vasopressin receptor 1A)
- DRD2 (dopamine receptor D2)
- GH1 (growth hormone 1)
